Organism: Homo sapiens
Source: Orphanet rare diseases and associated genes

Associated genes (1):
- F9 (coagulation factor IX): disease-causing germline mutation(s)

Disease: Mild hemophilia B
A mild form of hemophilia B characterized by a small deficiency of factor IX (biological activity between 5 and 40 IU/dL) leading to abnormal bleeding as a result of minor injuries or following trauma, surgery or tooth extraction. Spontaneous hemorrhages do not occur. The condition may affect males and female carriers of disease-causing mutations.
Identifier: ORPHA:169799
Parent terms: is a Hemophilia B
